# propranolol

Organism: Homo sapiens
Source: Harmonizome dataset GeneRIF Biological Term Annotations
Set type: biological term
Association: gene-biological term associations from literature-supported statements describing functions of genes
Measurement: association by literature curation

A propanolamine that is propan-2-ol substituted by a propan-2-ylamino group at position 1 and a naphthalen-1-yloxy group at position 3. (Chemical Entities of Biological Interest Ontology, CHEBI_8499)

Genes (9):
APP, COMT, EGFR, MMP9, RELA, SCN5A, UGT1A9, UGT2B7, VEGFA
